# Gillessen-Kaesbach-Nishimura Dysplasia

Organism: Rattus norvegicus
Source: Rat Genome Database disease ontology annotations
Evidence codes: ISO sequence orthology

This disease is an autosomal recessive multiple congenital anomaly disorder characterized by skeletal dysplasia, dysmorphic facial features, and variable visceral abnormalities, including polycystic kidneys, diaphragmatic hernia, lung hypoplasia, and congenital heart defects. It may be lethal in utero or early in life. The disorder is at the severe end of the phenotypic spectrum of congenital disorders of glycosylation.

Genes annotated directly (1):
- Alg9 (ALG9, alpha-1,2-mannosyltransferase): ISO from CTD; ISO from OMIM; ISO from ClinVar PMID:25741868

Identifier: DOID:9001306
Synonyms: ALG9-associated autosomal dominant polycystic kidney disease; autosomal recessive polycystic kidney disease, with microbrachycephaly, hypertelorism, and brachymelia; GIKANIS; Gillessen-Kaesbach-Nishimura skeletal dysplasia; Gillessen-Kaesbach-Nishimura syndrome; polycystic kidney disease, Potter type I, with microbrachycephaly, hypertelorism, and brachymelia
Parent terms: is a autosomal recessive polycystic kidney disease; is a craniosynostosis; is a congenital disorder of glycosylation; is a Ectromelia; is a Hypertelorism
